Gene set: Prostate Male 20-29
Species: Homo sapiens
Database: Enrichr library GTEx Tissues V8 2023
Set type: genes expressed above or below average in a tissue or tissue sample
Resource: https://gtexportal.org/home/

Up-regulated or higher (100):
ABCC4, ALOX15B, AMD1, ANO7, AR, ARG2, ARHGEF38, BIK, BMPR1B, CDH26, CDYL2, CENPN, CFAP69, CHRNA2, CLUL1, CPA6, CPAMD8, CPLX3, CPNE4, CREB3L4, DMXL1, EBF4, EFCAB12, EVX1, FAAH,
FBXL8, FEV, FOLH1, FOXA1, GATA2, GCNT2, GLIS1, HOXA13, HOXB13, HOXD10, ISL1, KCNH6, KLK2, KLK3, KLK4, LMAN1L, LPAR3, MLPH, MSMB, NEDD4L, NEFH, NKX3-1, NPY, NR2E3, NTF4,
OR51C1, OR51E1, OR51E2, PAK1IP1, PDE11A, PLPP1, PNPLA7, POTEG, POTEH, POTEM, PRAC1, PRAC2, PRIM2, RCAN3, RDH11, RFPL1, RFPL2, RIPPLY3, RLN1, SALL3, SCUBE2, SERPINB11, SHROOM1, SLC30A4, SLC44A4,
SLC45A3, SORD, SP8, SPDEF, SRD5A2, STEAP2, TBC1D8, TESK2, TGM4, TMPRSS2, TRPM8, TRPV6, TTC6, UPK3A, USP43, WNK4, XKR5, ZBTB42, ZNF350, ZNF613, ZNF761, ZNF813, ZNF816, ZNF827, ZNF888
